Disease: anterolateral myocardial infarction
Species: Xenopus tropicalis
Database: Alliance of Genome Resources disease annotations
Description: MYOCARDIAL INFARCTION in which the anterior wall of the heart is involved. Anterior wall myocardial infarction is often caused by occlusion of the left anterior descending coronary artery. It can be categorized as anteroseptal or anterolateral wall myocardial infarction.
Identifier: DOID:5845
Synonyms: acute anterior wall myocardial infarction; anterior wall myocardial infarction; anterolateral myocardial infarctions
Parent terms: is a myocardial infarction
Evidence codes: IEA electronic annotation

Associated genes (1):
- edn1 (endothelin 1): marker via orthology, IEA based on EDN1 (Hsa)
